Organism: Mus musculus
Source: miEAA, miRPathDB GO Biological process mature

microRNAs (1):
- mmu-miR-16-5p

microRNA set: mesoderm formation
